GO term: positive regulation of apoptotic signaling pathway
Species: Mus musculus
Database: Gene Ontology annotations
Description: Any process that activates or increases the frequency, rate or extent of apoptotic signaling pathway.
Identifier: GO:2001235
Synonyms: positive regulation of apoptotic signalling pathway
Parent terms: is a positive regulation of signal transduction; is a positive regulation of apoptotic process; is a regulation of apoptotic signaling pathway
Regulates: positively regulates apoptotic signaling pathway
Child terms with annotated genes: positive regulation of extrinsic apoptotic signaling pathway (70); positive regulation of intrinsic apoptotic signaling pathway (75)
Aspect: biological process
Evidence codes: IBA biological aspect of ancestor; IDA direct assay; IEA electronic annotation; IGI genetic interaction; IMP mutant phenotype; ISO sequence orthology; ISS sequence or structural similarity

Genes annotated directly (39):
- Ctsc (cathepsin C): acts upstream of or within, IGI with Ctsh PMID:20435891
- Tpd52l1 (tumor protein D52-like 1): involved in, IBA; ISO
- Il19 (interleukin 19): acts upstream of or within, IDA PMID:12370360
- Trim39 (tripartite motif-containing 39): involved in, IBA; ISO
- Trp53inp1 (transformation related protein 53 inducible nuclear protein 1): acts upstream of or within, IGI with Trp73 PMID:16044147
- Ngfr (nerve growth factor receptor (TNFR superfamily, member 16)): acts upstream of or within, IDA PMID:10764727
- Adora2a (adenosine A2a receptor): acts upstream of or within, IMP (positively regulates apoptotic signaling pathway) PMID:10845921
- Camk2b (calcium/calmodulin-dependent protein kinase II, beta): acts upstream of or within, IDA (positively regulates apoptotic signaling pathway) PMID:17367784
- Osm (oncostatin M): acts upstream of or within, IDA PMID:15012602
- Mapk8 (mitogen-activated protein kinase 8): acts upstream of or within, IGI with Mapk9 (positively regulates apoptotic signaling pathway) PMID:16458303
- Ing5 (inhibitor of growth family, member 5): acts upstream of or within, IGI with Inca1 (positively regulates apoptotic signaling pathway) PMID:21750715 | involved in, IBA
- Cradd (CASP2 and RIPK1 domain containing adaptor with death domain): acts upstream of or within, IGI with Pidd1 PMID:16183742 | involved in, IBA
- Myc (Myc proto-oncogene, bHLH transcription factor): acts upstream of or within, IDA PMID:14517295; IMP PMID:14517295
- Daxx (Fas death domain-associated protein): acts upstream of or within, IDA PMID:10684855; IGI with Pml PMID:10684855
- Rps3 (ribosomal protein S3): involved in, IBA; IEA; ISO
- Jak2 (Janus kinase 2): acts upstream of or within, IMP PMID:15012602
- Jun (Jun proto-oncogene, AP-1 transcription factor subunit): involved in, ISO; IEA
- Wnt5a (WNT family member 5A): involved in, IDA (occurs in cerebral cortex neuron) PMID:21857966
- Inca1 (inhibitor of CDK, cyclin A1 interacting protein 1): acts upstream of or within, IGI with UniProtKB:Q8WYH8 (positively regulates apoptotic signaling pathway) PMID:21750715
- Ctsh (cathepsin H): acts upstream of or within, IGI with Ctsc PMID:20435891
- Eef1e1 (eukaryotic translation elongation factor 1 epsilon 1): acts upstream of or within, IMP PMID:15680327
- Nfatc4 (nuclear factor of activated T cells, cytoplasmic, calcineurin dependent 4): acts upstream of or within, IMP PMID:20530871
- Apaf1 (apoptotic peptidase activating factor 1): acts upstream of or within, IGI with Pidd1 PMID:16183742
- Bid (BH3 interacting domain death agonist): acts upstream of or within, IDA PMID:8918887
- Trp73 (transformation related protein 73): acts upstream of or within, IGI with Trp53inp1 PMID:16044147 | involved in, IEA
- Pdcd7 (programmed cell death 7): acts upstream of or within, IDA PMID:10037816
- Trp63 (transformation related protein 63): acts upstream of or within, IDA PMID:9774969 | involved in, IEA
- Casp2 (caspase 2): acts upstream of or within, IGI with Pidd1 PMID:16183742
- Maged1 (MAGE family member D1): acts upstream of or within, IGI with Aatf PMID:17488777; IMP PMID:19268530
- Pten (phosphatase and tensin homolog): acts upstream of or within, IMP PMID:9778245
- Pml (promyelocytic leukemia): acts upstream of or within, IGI with Daxx PMID:10684855; IMP PMID:10684855 | involved in, IEA
- Bmf (BCL2 modifying factor): acts upstream of or within, IDA PMID:11546872
- Mapk9 (mitogen-activated protein kinase 9): acts upstream of or within, IGI with Mapk8 (positively regulates apoptotic signaling pathway) PMID:16458303
- Alox12 (arachidonate 12-lipoxygenase): involved in, ISO; IEA
- Inhbb (inhibin beta-B): acts upstream of or within, IGI with Wnt4 (positively regulates apoptotic signaling pathway) PMID:20454446
- Prkcd (protein kinase C, delta): acts upstream of or within, IDA PMID:15731106
- Traf7 (TNF receptor-associated factor 7): involved in, ISS; ISO
- Dab2ip (disabled 2 interacting protein): involved in, ISS; IEA; ISO
- Tgfbr1 (transforming growth factor, beta receptor I): involved in, IEA; ISO

Genes annotated directly: involved in, ISO (6):
- Ccn2 (cellular communication network factor 2)
- Fas (Fas cell surface death receptor)
- Hsf1 (heat shock factor 1)
- Ifnb1 (interferon beta 1, fibroblast)
- Pparg (peroxisome proliferator activated receptor gamma)
- Sp1 (trans-acting transcription factor 1)

Further genes annotated to more specific terms (134):
- Cav1 (caveolin 1, caveolae protein)
- Unc5b (unc-5 netrin receptor B)
- Dedd2 (death effector domain-containing DNA binding protein 2)
- Hyal2 (hyaluronoglucosaminidase 2)
- Spop (speckle-type BTB/POZ protein)
- Adcy10 (adenylate cyclase 10)
- Ptprc (protein tyrosine phosphatase receptor type C)
- Knl1 (kinetochore scaffold 1)
- Bad (BCL2-associated agonist of cell death)
- Tlr4 (toll-like receptor 4)
- Ppp1ca (protein phosphatase 1 catalytic subunit alpha)
- Nck1 (non-catalytic region of tyrosine kinase adaptor protein 1)
- Tlr6 (toll-like receptor 6)
- Pdia3 (protein disulfide isomerase associated 3)
- Cyld (CYLD lysine 63 deubiquitinase)
- Siah1a (siah E3 ubiquitin protein ligase 1A)
- Siglec1 (sialic acid binding Ig-like lectin 1, sialoadhesin)
- Bok (BCL2-related ovarian killer)
- Casp8 (caspase 8)
- Thbs1 (thrombospondin 1)
- Taf6 (TATA-box binding protein associated factor 6)
- Trp53 (transformation related protein 53)
- Becn1 (beclin 1, autophagy related)
- Ripk1 (receptor (TNFRSF)-interacting serine-threonine kinase 1)
- Lta (lymphotoxin A)
- Sfpq (splicing factor proline/glutamine rich (polypyrimidine tract binding protein associated))
- Rbck1 (RanBP-type and C3HC4-type zinc finger containing 1)
- Bmpr1b (bone morphogenetic protein receptor, type 1B)
- Nck2 (non-catalytic region of tyrosine kinase adaptor protein 2)
- Msx1 (msh homeobox 1)
- Ltbr (lymphotoxin B receptor)
- Pea15a (proliferation and apoptosis adaptor protein 15A)
- Zswim2 (zinc finger SWIM-type containing 2)
- Pias4 (protein inhibitor of activated STAT 4)
- Ddit3 (DNA-damage inducible transcript 3)
- Bcl10 (B cell leukemia/lymphoma 10)
- Cyct (cytochrome c, testis)
- Bclaf1 (BCL2-associated transcription factor 1)
- Septin4 (septin 4)
- Dapk3 (death-associated protein kinase 3)
- Trps1 (transcriptional repressor GATA binding 1)
- Traf2 (TNF receptor-associated factor 2)
- Faf1 (Fas-associated factor 1)
- Pak2 (p21 (RAC1) activated kinase 2)
- Gper1 (G protein-coupled estrogen receptor 1)
- Skil (SKI-like proto-oncogene)
- Ret (ret proto-oncogene)
- Bub1 (BUB1, mitotic checkpoint serine/threonine kinase)
- Pmaip1 (phorbol-12-myristate-13-acetate-induced protein 1)
- Ripk3 (receptor-interacting serine-threonine kinase 3)
- Vnn1 (vanin 1)
- Mtch2 (mitochondrial carrier 2)
- Tnfsf12 (tumor necrosis factor (ligand) superfamily, member 12)
- Sirt1 (sirtuin 1)
- Tnfrsf12a (tumor necrosis factor receptor superfamily, member 12a)
- Nherf1 (NHERF family PDZ scaffold protein 1)
- Jak3 (Janus kinase 3)
- Gsdma3 (gasdermin A3)
- Serinc3 (serine incorporator 3)
- Fbh1 (F-box DNA helicase 1)
- Sod1 (superoxide dismutase 1, soluble)
- S100a9 (S100 calcium binding protein A9 (calgranulin B))
- Srpx (sushi-repeat-containing protein)
- Plscr1 (phospholipid scramblase 1)
- Psen2 (presenilin 2)
- Runx3 (runt related transcription factor 3)
- Pawr (pro-apoptotic WT1 regulator)
- Bbc3 (BCL2 binding component 3)
- Fadd (Fas associated via death domain)
- Bcl2l11 (BCL2 like 11)
- Tgfb2 (transforming growth factor, beta 2)
- Mmp2 (matrix metallopeptidase 2)
- Sfrp1 (secreted frizzled-related protein 1)
- Tnfsf11 (tumor necrosis factor (ligand) superfamily, member 11)
- Plagl2 (pleiomorphic adenoma gene-like 2)
- Tnfsf10 (tumor necrosis factor (ligand) superfamily, member 10)
- Stk4 (serine/threonine kinase 4)
- Stk3 (serine/threonine kinase 3)
- Ptpn2 (protein tyrosine phosphatase, non-receptor type 2)
- Rpl26 (ribosomal protein L26)
- Styxl1 (serine/threonine/tyrosine interacting-like 1)
- Siah1b (siah E3 ubiquitin protein ligase 1B)
- Bcap31 (B cell receptor associated protein 31)
- Bcl2l14 (BCL2 like 14)
- S100a8 (S100 calcium binding protein A8 (calgranulin A))
- Clu (clusterin)
- Park7 (Parkinson disease (autosomal recessive, early onset) 7)
- Prkra (protein kinase, interferon inducible double stranded RNA dependent activator)
- Itm2c (integral membrane protein 2C)
- Cd40lg (CD40 ligand)
- Rad9a (RAD9 checkpoint clamp component A)
- Ei24 (etoposide induced 2.4 mRNA)
- Rps7 (ribosomal protein S7)
- Nacc2 (nucleus accumbens associated 2, BEN and BTB (POZ) domain containing)
- Tnfsf15 (tumor necrosis factor (ligand) superfamily, member 15)
- Sh3glb1 (SH3-domain GRB2-like B1 (endophilin))
- Atf3 (activating transcription factor 3)
- Ctnna1 (catenin alpha 1)
- Ubb (ubiquitin B)
- Pdcd5 (programmed cell death 5)
- Rnf183 (ring finger protein 183)
- Htra2 (HtrA serine peptidase 2)
- Trp53bp1 (transformation related protein 53 binding protein 1)
- Lck (lck proto-oncogene, Src family tyrosine kinase)
- Fasl (Fas ligand)
- Fbxw7 (F-box and WD-40 domain protein 7)
- G0s2 (G0/G1 switch gene 2)
- Nox1 (NADPH oxidase 1)
- Ltb (lymphotoxin B)
- Ppp2r1a (protein phosphatase 2, regulatory subunit A, alpha)
- Agtr2 (angiotensin II receptor, type 2)
- Flcn (folliculin)
- Agt (angiotensinogen)
- Tnfsf14 (tumor necrosis factor (ligand) superfamily, member 14)
- Steap3 (STEAP family member 3)
- Il20ra (interleukin 20 receptor, alpha)
- Bax (BCL2-associated X protein)
- Inhba (inhibin beta-A)
- Ppp2r1b (protein phosphatase 2, regulatory subunit A, beta)
- Mal (myelin and lymphocyte protein, T cell differentiation protein)
- Rack1 (receptor for activated C kinase 1)
- Gsdme (gasdermin E)
- Eif2ak3 (eukaryotic translation initiation factor 2 alpha kinase 3)
- App (amyloid beta precursor protein)
- Fis1 (fission, mitochondrial 1)
- Nkx3-1 (NK3 homeobox 1)
- Nupr1 (nuclear protein transcription regulator 1)
- Nf1 (neurofibromin 1)
- Pycard (PYD and CARD domain containing)
- Wdr35 (WD repeat domain 35)
- Wwox (WW domain-containing oxidoreductase)
- Mcl1 (myeloid cell leukemia sequence 1)
- Gm5849 (predicted gene 5849)
- Tnf (tumor necrosis factor)
